right ventricle (part 2 of 2)
Sus scrofa, TISSUES (Jensen lab), experiments channel; confidence from 1 to 5

The lower right chamber of the heart that receives deoxygenated blood from the right atrium and pumps it under low pressure into the lungs via the pulmonary artery.

Identifier: BTO:0001630
Parent terms: part of heart ventricle
Aspect: BrendaTissueOBO

Genes annotated directly: confidence 1, Cardiac proteome, continued:
NAPA, NAPG, NARS1, NARS2, NASP, NAT10, NAV1, NAXD, NAXE, NBAS, NBN, NBR1, NCALD, NCAM1, NCBP1, NCBP2, NCBP3, NCCRP1, NCF1, NCF2, NCF4, NCK1, NCK2, NCKAP1, NCKAP1L,
NCKAP5L, NCLN, NCOA1, NCOA2, NCOA3, NCOA5, NCOA6, NCOA7, NCOR2, NCSTN, ND1, ND2, ND5, NDC1, NDE1, NDEL1, NDRG1, NDRG4, NDUFA1, NDUFA11, NDUFA13, NDUFA3, NDUFA5, NDUFA6, NDUFAB1,
NDUFAF1, NDUFAF2, NDUFAF3, NDUFAF4, NDUFAF5, NDUFAF6, NDUFAF7, NDUFB1, NDUFB2, NDUFB4, NDUFB5, NDUFB6, NDUFB7, NDUFB8, NDUFB9, NDUFS4, NDUFS5, NDUFS7, NDUFV3, NEB, NECAP1, NECAP2, NECTIN2, NEDD1, NEDD4,
NEDD4L, NEDD8, NEFL, NEFM, NEK1, NEK3, NEK4, NEK6, NEK7, NEK9, NELFA, NELFB, NELFCD, NELFE, NEMF, NENF, NEO1, NES, NEU1, NEU3, NEURL2, NEURL4, NF1, NF2, NFAT5,
NFATC1, NFIA, NFIB, NFIX, NFKB1, NFKBIA, NFKBIB, NFKBIE, NFS1, NFU1, NFX1, NFXL1, NFYB, NFYC, NGDN, NGFR, NGLY1, NHEJ1, NHERF1, NHERF2, NHP2, NHSL1, NHSL2, NIBAN1, NIBAN2,
NID1, NID2, NIF3L1, NIFK, NIPBL, NIPSNAP1, NISCH, NIT1, NKAP, NKIRAS1, NKIRAS2, NKX2-5, NLE1, NLRX1, NMD3, NME1, NME3, NME6, NME7, NMI, NMNAT1, NMRAL1, NMT1, NOAZFP, NOB1,
NOC2L, NOCT, NOL3, NOL9, NOLC1, NOP10, NOP2, NOP53, NOP56, NOP58, NOPCHAP1, NOS3, NOSIP, NOSTRIN, NOTCH4, NOVA2, NPC1, NPC2, NPEPL1, NPG1, NPL, NPLOC4, NPPA, NPTN, NPY,
NQO1, NQO2, NR2C2, NR2F2, NR3C1, NRAP, NRAS, NRBP1, NRDC, NRF1, NRIP2, NRM, NRP1, NRP2, NSDHL, NSF, NSFL1C, NSRP1, NSUN2, NSUN4, NSUN5, NSUN6, NT5C, NT5C2, NT5C3A,
NT5DC1, NT5E, NTAN1, NTAQ1, NTMT1, NTPCR, NUB1, NUBP1, NUBP2, NUBPL, NUCB1, NUCB2, NUCKS1, NUDC, NUDCD2, NUDCD3, NUDT1, NUDT12, NUDT13, NUDT14, NUDT15, NUDT16, NUDT17, NUDT18, NUDT19,
NUDT2, NUDT21, NUDT3, NUDT4, NUDT5, NUDT6, NUFIP2, NUMA1, NUMB, NUMBL, NUP107, NUP133, NUP153, NUP155, NUP160, NUP188, NUP205, NUP210, NUP214, NUP35, NUP37, NUP42, NUP43, NUP50, NUP54,
NUP62, NUP85, NUP93, NUP98, NUTF2, NVL, NXF1, NXN, OARD1, OAS1, OAS2, OAT, OBP, OBSL1, OCRL, ODF2, ODR4, OGA, OGFOD1, OGFOD2, OGFRL1, OGN, OGT, OLA1, OLFML1,
OLFML2A, OLFML3, OLR1, OMA1, OPLAH, OPTN, OR51F2, ORAI1, ORC4, ORMDL1, ORMDL3, OSBP, OSBPL11, OSBPL1A, OSBPL3, OSBPL5, OSBPL8, OSBPL9, OSGEP, OSGEPL1, OSTC, OSTF1, OTOG, OTUB1, OTUD4,
OTUD6B, OTUD7B, OTULIN, OXA1L, OXNAD1, OXR1, OXSM, OXSR1, P2RX7, P3H1, P3H3, P3H4, P4HA1, P4HA2, PA2G4, PAAF1, PABPC1, PABPN1, PACRGL, PACS1, PACSIN2, PADI2, PAF1, PAFAH1B1, PAFAH1B2,
PAG1, PAICS, PAIP1, PAIP2, PAK1, PAK2, PAK4, PALLD, PALM, PALM2AKAP2, PALMD, PALS1, PALS2, PAM, PAM16, PANK2, PANK4, PAOX, PAPLN, PAPOLA, PAQR9, PARD3, PARD3B, PARP1, PARP14,
PARP3, PARP4, PARP9, PARS2, PARVA, PARVB, PATL1, PAXBP1, PAXIP1, PBDC1, PBLD, PBX1, PBXIP1, PC, PCBD1, PCBD2, PCBP2, PCBP3, PCBP4, PCCA, PCDH1, PCDH12, PCDH7, PCDHGB1, PCF11,
PCID2, PCIF1, PCK2, PCLO, PCM1, PCMTD1, PCNA, PCNP, PCOLCE, PCP4L1, PCSK1N, PCTPA, PCYOX1, PCYT1A, PDAP1, PDCD10, PDCD2L, PDCD4, PDCD5, PDCL, PDCL3, PDE12, PDE2A, PDE3A, PDE3B,
PDE4A, PDE4B, PDE4D, PDE5A, PDE6C, PDE6D, PDE7A, PDGFRB, PDIA2, PDIA5, PDK1, PDK2, PDK3, PDK4, PDLIM2, PDLIM3, PDLIM4, PDP1, PDPK1, PDPR, PDRG1, PDS5B, PDSS2, PDXK, PDYN,
PDZD11, PDZD8, PEA15, PEAK1, PEAR1, PECAM1, PECR, PEDS1, PEF1, PELO, PEPD, PERM1, PES1, PET100, PEX14, PEX16, PEX19, PEX3, PEX5, PEX6, PFAS, PFDN1, PFDN2, PFDN4, PFDN5,
PFDN6, PFKFB2, PFKP, PFN2, PGAM5, PGD, PGGHG, PGGT1B, PGLS, PGLYRP1, PGLYRP2, PGM2, PGM2L1, PGM3, PGP, PGRMC1, PGRMC2, PGS1, PHACTR2, PHACTR4, PHAX, PHC2, PHF10, PHF11, PHF12,
PHF20L1, PHF23, PHF6, PHF8, PHGDH, PHKA1, PHKA2, PHKB, PHKG1, PHKG2, PHLDB1, PHOSPHO1, PHTF2, PHYH, PHYHD1, PHYKPL, PI16, PI4K2A, PI4KA, PI4KB, PIAS1, PICK1, PIGN, PIGO, PIGS,
PIGT, PIGU, PIH1D1, PIK3C2B, PIK3C3, PIK3CA, PIK3IP1, PIK3R1, PIK3R4, PIN1, PIN4, PIP4K2A, PIP4K2B, PIP4K2C, PIP4P1, PIP5K1A, PIP5K1C, PIR, PISD, PITHD1, PITPNA, PITPNB, PITPNM1, PITPNM2, PITRM1,
PJA1, PJA2, PKD2, PKIA, PKIG, PKN1, PKN2, PKP2, PLA2G4A, PLA2G6, PLA2G7, PLAA, PLAAT3, PLAT, PLBD2, PLCB1, PLCB3, PLCB4, PLCD1, PLCD3, PLCG1, PLCG2, PLCL1, PLCL2, PLCXD3,
PLD1, PLD2, PLD3, PLD4, PLEK, PLEKHA1, PLEKHA2, PLEKHA5, PLEKHA6, PLEKHA7, PLEKHF1, PLEKHG2, PLEKHG3, PLEKHM2, PLEKHO1, PLEKHO2, PLGRKT, PLIN1, PLIN2, PLIN3, PLIN5, PLK4, PLOD1, PLOD2, PLOD3,
PLP2, PLPBP, PLPP1, PLPP3, PLPP6, PLPP7, PLS3, PLSCR4, PLXDC1, PLXNA3, PLXND1, PM20D1, PM20D2, PMF1, PML, PMM2, PMP2, PMS1, PMVK, PNKP, PNN, PNOC, PNP, PNPLA2, PNPLA6,
PNPLA8, PNPO, PNPT1, PODN, PODXL, POFUT1, POFUT2, POFUT4, POGLUT2, POGLUT3, POGZ, POLB, POLD1, POLD2, POLD3, POLDIP2, POLDIP3, POLE3, POLL, POLR1A, POLR1B, POLR1C, POLR1D, POLR1E, POLR1F,
POLR2A, POLR2B, POLR2C, POLR2D, POLR2E, POLR2F, POLR2G, POLR2H, POLR2I, POLR2J, POLR2K, POLR2M, POLR3A, POLR3B, POM121C, POMGNT1, PON1, POPDC1, POPDC2, POR, POSTN, POU2F1, PPA1, PPA2, PPAN,
PPCDC, PPCS, PPFIA1, PPFIA3, PPFIBP1, PPFIBP2, PPHLN1, PPIB, PPID, PPIE, PPIG, PPIH, PPIL1, PPIL2, PPIL3, PPIL4, PPIP5K1, PPIP5K2, PPL, PPM1A, PPM1B, PPM1E, PPM1F, PPM1G, PPM1L,
PPME1, PPOX, PPP1CA, PPP1CB, PPP1CC, PPP1R10, PPP1R12A, PPP1R12B, PPP1R12C, PPP1R13B, PPP1R13L, PPP1R14A, PPP1R14B, PPP1R14C, PPP1R1A, PPP1R2, PPP1R21, PPP1R3A, PPP1R3D, PPP1R3F, PPP1R3G, PPP1R7, PPP1R8, PPP1R9B, PPP2CA,
PPP2CB, PPP2R2A, PPP2R5A, PPP2R5B, PPP2R5C, PPP2R5D, PPP2R5E, PPP3CA, PPP3CB, PPP3R1, PPP4R1, PPP4R2, PPP4R3A, PPP5C, PPP6C, PPP6R1, PPP6R2, PPP6R3, PPT1, PPTC7, PPWD1, PQBP1, PRCC, PRCP, PRDX4,
PRDX5, PREB, PREP, PREPL, PRKAA1, PRKAA2, PRKAB1, PRKAB2, PRKAG1, PRKAG2, PRKAG3, PRKAR1B, PRKCA, PRKCD, PRKCE, PRKCSH, PRKD2, PRKDC, PRKG1, PRKN, PRKRA, PRMT1, PRMT3, PRMT5, PRMT9,
PRNP, PROB1, PROC, PROCR, PRORP, PROS1, PROX1, PRP4K, PRPF18, PRPF19, PRPF3, PRPF31, PRPF39, PRPF4, PRPF40A, PRPF40B, PRPF6, PRPF8, PRPH, PRPS1, PRPSAP1, PRPSAP2, PRR14, PRR15, PRRC1,
PRRC2A, PRRC2B, PRRC2C, PRSS55, PRTN3, PRUNE1, PRXL2A, PRXL2B, PSAP, PSAT1, PSEN1, PSIP1, PSMA2, PSMA3, PSMA4, PSMA5, PSMA8, PSMB1, PSMB3, PSMB4, PSMB6, PSMB7, PSMC1, PSMC2, PSMC5,
PSMC6, PSMD1, PSMD11, PSMD12, PSMD13, PSMD14, PSMD3, PSMD4, PSMD5, PSMD6, PSMD7, PSMD8, PSMD9, PSME2, PSME3, PSME4, PSMF1, PSMG2, PSMG3, PSMG4, PSPC1, PSPH, PTAR1, PTBP1, PTBP2,
PTBP3, PTCD2, PTCD3, PTDSS1, PTEN, PTER, PTGES2, PTGES3, PTGFRN, PTGIS, PTGR2, PTGS1, PTK7, PTMA, PTMS, PTP4A1, PTPA, PTPMT1, PTPN1, PTPN11, PTPN12, PTPN14, PTPN18, PTPN2, PTPN21,
PTPN23, PTPN6, PTPN9, PTPRA, PTPRC, PTPRD, PTPRG, PTPRJ, PTPRK, PTPRM, PTPRO, PTPRS, PTPRU, PTRH1, PTRH2, PTS, PTX3, PUF60, PUM1, PUM2, PUM3, PURA, PURG, PUS1, PUS7,
PUSL1, PWP1, PWWP3A, PXDC1, PXDN, PXK, PYCARD, PYCR2, PYM1, PYROXD1, PYROXD2, PYURF, QKI, QRICH1, QRICH2, QSOX1, QTMAN, QTRT1, R3HCC1L, R3HDM2, RAB10, RAB11B, RAB11FIP2, RAB11FIP5, RAB13,
RAB14, RAB17, RAB18, RAB20, RAB22A, RAB23, RAB24, RAB28, RAB2A, RAB2B, RAB31, RAB33B, RAB35, RAB39A, RAB3A, RAB3D, RAB3GAP1, RAB3GAP2, RAB3IL1, RAB3IP, RAB40B, RAB42, RAB4A, RAB4B, RAB5A,
RAB6A, RAB7A, RAB8A, RAB8B, RAB9A, RAB9B, RABAC1, RABEP1, RABEP2, RABEPK, RABGAP1, RABGAP1L, RABGEF1, RABGGTA, RABIF, RABL3, RABL6, RAC2, RACK1, RAD17, RAD21, RAD23A, RAD23B, RAD50, RAD51AP2,
RAE1, RAF1, RAI14, RALA, RALB, RALBP1, RALGAPA1, RALGAPB, RALY, RAMAC, RANBP1, RANBP10, RANBP3, RANBP6, RANBP9, RANGAP1, RANGRF, RAP1A, RAP1GAP2, RAP1GDS1, RAP2C, RAPGEF1, RAPGEF2, RAPGEF3, RAPH1,
RARRES2, RARS1, RARS2, RASA1, RASA3, RASAL2, RASGRP2, RASIP1, RASSF8, RB1CC1, RBBP4, RBBP5, RBBP6, RBBP7, RBBP9, RBFA, RBFOX2, RBIS, RBKS, RBM10, RBM12B, RBM14, RBM15, RBM17, RBM19,
RBM22, RBM24, RBM25, RBM26, RBM27, RBM3, RBM38, RBM39, RBM42, RBM4B, RBM5, RBM7, RBM8A, RBMS1, RBMS2, RBMX, RBP1, RBP4, RBP7, RBPJ, RBPMS, RBPMS2, RBSN, RCBTB1, RCBTB2,
RCC1, RCC1L, RCC2, RCCD1, RCHY1, RCN1, RCN2, RCN3, RCOR1, RCSD1, RDH11, RDH14, RECK, RECQL, REEP1, REEP2, REEP3, REEP6, REL, RELA, RELCH, RELL1, REM1, RENBP, REPIN1,
REPS1, RER1, RERG, RETN, RETREG1, RETREG3, RETSAT, REX1BD, REXO2, RFC2, RFC3, RFC4, RFESD, RFK, RFLNB, RFTN1, RFTN2, RFX1, RFX5, RGCC, RGL2, RGMA, RGN, RGPD4, RGS10,
RGS12, RGS6, RGS7, RHAG, RHBDF1, RHEB, RHOA, RHOB, RHOC, RHOG, RHOQ, RHOT1, RHPN2, RIC8A, RICTOR, RIDA, RIGI, RILP, RILPL1, RILPL2, RIN3, RING1, RINT1, RIOK1, RIOK3,
RIPK1, RIPK2, RIPOR1, RIT1, RMDN3, RMND1, RMND5A, RNASEH1, RNASEH2A, RNASEH2B, RNASEH2C, RNASET2, RND3, RNF11, RNF113A, RNF114, RNF115, RNF123, RNF146, RNF2, RNF20, RNF207, RNF214, RNF25, RNF40,
RNF41, RNF5, RNF7, RNH1, RNLS, RNMT, ROBO4, ROCK1, ROCK2, ROMO1, RORA, RP2, RPA1, RPA2, RPA3, RPAP1, RPAP2, RPAP3, RPF2, RPIA, RPL10L, RPL11, RPL12, RPL13, RPL13A,
RPL14, RPL17-C18orf32, RPL18A, RPL19, RPL21, RPL22, RPL23, RPL24, RPL26, RPL26L1, RPL27, RPL27A, RPL29, RPL3, RPL30, RPL32, RPL34, RPL35, RPL37, RPL38, RPL7L1, RPLP1, RPN1, RPN2, RPP30,
RPP38, RPRD1A, RPRD1B, RPRD2, RPS11, RPS12, RPS15, RPS17, RPS18, RPS2, RPS20, RPS21, RPS23, RPS24, RPS25, RPS27, RPS27L, RPS28, RPS29, RPS3, RPS5, RPS6, RPS6KA1, RPS6KA3, RPS6KA4,
RPS6KA5, RPS6KA6, RPS6KB1, RPS6KB2, RPS8, RPTOR, RPUSD3, RRAD, RRAGA, RRAGC, RRAS, RRBP1, RRM1, RRM2B, RRP12, RRP15, RRP1B, RRP8, RRS1, RSAD2, RSBN1, RSC1A1, RSL1D1, RSRC2, RTCA,
RTF1, RTF2, RTKN, RTN3, RTN4IP1, RTRAF, RUFY1, RUFY2, RUFY3, RUVBL1, RUVBL2, RWDD1, RWDD4, RXRB, RXRG, RXYLT1, RYBP, S100A10, S100A11, S100A12, S100A14, S100A4, S100A6, S100A8, S100A9,
SAA2, SAA4, SAAL1, SACK1B, SACK1G, SACM1L, SACS, SAE1, SAFB, SAFB2, SAMD4A, SAMD4B, SAMHD1, SAMM50, SAP130, SAP18, SAP30BP, SAP30L, SAR1A, SAR1B, SARAF, SARM1, SARNP, SARS1, SARS2,
SART1, SART3, SASH1, SASS6, SAT2, SAV1, SBDS, SBF1, SBF2, SBK2, SBSN, SCAF1, SCAF11, SCAF4, SCAF8, SCAMP1, SCAMP2, SCAMP3, SCAPER, SCARA5, SCARB1, SCARB2, SCARF1, SCCPDH, SCFD1,
SCFD2, SCG3, SCIN, SCLY, SCN3A, SCN5A, SCN7A, SCO1, SCO2, SCPEP1, SCRN2, SCRN3, SCYL1, SCYL2, SCYL3, SDC2, SDC3, SDC4, SDCBP, SDE2, SDF2, SDF4, SDHAF2, SDHAF3, SDHC,
SDHD, SDR39U1, SEC11A, SEC11C, SEC13, SEC22B, SEC23A, SEC23B, SEC23IP, SEC24A, SEC24B, SEC24C, SEC24D, SEC31A, SEC31B, SEC61A1, SEC61B, SEC61G, SEC62, SEC63, SECISBP2, SECISBP2L, SEL1L, SELENOF, SELENOI,
SELENOK, SELENOM, SELENON, SELENOO, SELENOP, SELENOS, SEMA3C, SEMA4C, SEMA4D, SENP8, SEPHS1, SEPSECS, SEPTIN10, SEPTIN11, SEPTIN2, SEPTIN4, SEPTIN5, SEPTIN6, SEPTIN8, SEPTIN9, SERAC1, SERF2, SERINC1, SERPINA3-2, SERPINA5,
SERPINA6, SERPINA7, SERPINB1, SERPINB10, SERPINB6, SERPINB8, SERPINB9, SERPIND1, SERPINE2, SERPINF1, SERPING1, SERPINH1, SESN1, SESN2, SESTD1, SET, SETBP1, SETD1A, SETD3, SETD7, SETD9, SETX, SF3A1, SF3A3, SF3B1,
SF3B2, SF3B3, SF3B4, SF3B6, SFI1, SFRP1, SFSWAP, SFT2D3, SFXN1, SFXN3, SFXN4, SFXN5, SGCA, SGCD, SGCE, SGF29, SGPL1, SGPP1, SGSH, SGTA, SH3BGR, SH3BGRL, SH3BP1, SH3BP5L, SH3D19,
SH3GL1, SH3GLB1, SH3GLB2, SH3KBP1, SH3PXD2A, SH3PXD2B, SH3RF2, SH3RF3, SHARPIN, SHC1, SHE, SHFL, SHOC2, SHPK, SHROOM1, SHTN1, SIAE, SIKE1, SIL1, SIN3A, SIN3B, SIPA1, SIRPA, SIRT1, SIRT2,
SIRT3, SIRT4, SIRT5, SIRT6, SKAP2, SKIC2, SKIC3, SKIC8, SLA-2, SLA-6, SLA-DMA, SLA-DQA, SLA-DQB1, SLA-DRB1, SLA2, SLAIN2, SLC12A2, SLC12A4, SLC12A7, SLC16A1, SLC16A7, SLC20A2, SLC22A3, SLC25A1, SLC25A13,
SLC25A15, SLC25A20, SLC25A21, SLC25A22, SLC25A24, SLC25A25, SLC25A29, SLC25A31, SLC25A40, SLC25A44, SLC25A46, SLC25A5, SLC27A1, SLC27A3, SLC27A4, SLC29A1, SLC2A3, SLC2A4, SLC30A1, SLC30A9, SLC33A1, SLC35B2, SLC35D2, SLC35F6, SLC39A14,
SLC3A2, SLC44A1, SLC44A2, SLC4A1, SLC4A1AP, SLC4A3, SLC6A2, SLC8A1, SLC8A2, SLC9A1, SLC9A6, SLC9A9, SLIRP, SLIT3, SLK, SLMAP, SLTM, SLU7, SLX9, SMAD1, SMAD2, SMAD3, SMAD4, SMAD5, SMAP1,
SMAP2, SMARCA2, SMARCA4, SMARCA5, SMARCB1, SMARCC1, SMARCC2, SMARCD1, SMARCD2, SMARCD3, SMARCE1, SMC1A, SMC3, SMC4, SMCHD1, SMCR8, SMG7, SMG8, SMG9, SMIM11, SMIM26, SMIM8, SMNDC1, SMOC1, SMPD1,
SMPD2, SMPD4, SMPDL3A, SMPDL3B, SMS, SMTN, SMTNL2, SMU1, SMUG1, SMYD2, SMYD5, SNAP23, SNAP25, SNAP29, SNAP47, SNAP91, SNAPIN, SNCA, SND1, SNF8, SNRNP200, SNRNP27, SNRNP40, SNRNP70, SNRPA,
SNRPA1, SNRPC, SNRPD1, SNRPD2, SNRPE, SNRPF, SNRPG, SNTA1, SNTB1, SNTB2, SNU13, SNUPN, SNW1, SNX1, SNX12, SNX15, SNX16, SNX17, SNX2, SNX21, SNX24, SNX27, SNX3, SNX30, SNX32,
SNX5, SNX9, SOD1, SOD3, SON, SORBS1, SORBS2, SORBS3, SORD, SORT1, SOS1, SOSTDC1, SP1, SPAG9, SPARC, SPARCL1, SPART, SPAST, SPATA20, SPATS2L, SPCS1, SPCS2, SPCS3, SPECC1L, SPG7,
SPIN3, SPINDOC, SPN, SPNS1, SPON1, SPOUT1, SPP1, SPP2, SPRYD4, SPRYD7, SPTA1, SPTBN1, SPTLC1, SPTLC2, SPTY2D1, SQLE, SQOR, SQSTM1, SRBD1, SRC, SREK1IP1, SRF, SRFBP1, SRGAP2, SRI,
SRM, SRP19, SRP54, SRP68, SRP72, SRP9, SRPK1, SRPK2, SRPK3, SRPRA, SRRM2, SRRT, SRSF1, SRSF10, SRSF11, SRSF12, SRSF2, SRSF4, SRSF5, SRSF6, SRSF7, SRSF9, SS18, SSB, SSBP1,
SSH3, SSPN, SSR1, SSR3, SSR4, SSRP1, SSU72, STAB1, STAG2, STAM, STAM2, STAMBP, STAMBPL1, STARD10, STARD3, STARD7, STAT1, STAT2, STAT3, STAT5A, STAT5B, STAU1, STAU2, STBD1, STC2,
STIM1, STIM2, STING1, STK10, STK11, STK24, STK25, STK26, STK3, STK38, STK38L, STK39, STK4, STMN1, STMN2, STN1, STOM, STOML2, STOX1, STRADB, STRAP, STRBP, STRIP1, STRIP2, STRN,
STRN3, STRN4, STT3A, STT3B, STUB1, STUM, STX10, STX11, STX12, STX16-NPEPL1, STX17, STX18, STX2, STX4, STX5, STX6, STX7, STXBP1, STXBP2, STXBP3, STXBP4, STXBP6, STYXL2, SUDS3, SUGCT,
SUGP2, SUGT1, SULF2, SULT1A3, SUMF1, SUMF2, SUMO2, SUMO3, SUN1, SUN2, SUOX, SUPT4H1, SUPT5H, SUPT6H, SUPV3L1, SURF4, SUZ12, SVIL, SWAP70, SYAP1, SYDE1, SYF2, SYMPK, SYN1, SYN2,
SYNC, SYNCRIP, SYNE2, SYNE3, SYNJ1, SYNJ2BP, SYNM, SYNPO2, SYNPO2L, SYNRG, SYT1, SYT10, SYT7, SZRD1, TAB1, TAB2, TACC1, TACC2, TACO1, TADA3, TAF1, TAF10, TAF15, TAF2, TAF4,
TAF7, TAF9B, TAGLN3, TALDO1, TAMM41, TANC1, TANC2, TANGO2, TAOK1, TAOK2, TAOK3, TAP1, TAPT1, TARBP1, TARBP2, TARDBP, TARS1, TARS2, TARS3, TASOR, TATDN1, TATDN3, TAX1BP3, TBC1D1, TBC1D10A,
TBC1D10B, TBC1D13, TBC1D15, TBC1D17, TBC1D20, TBC1D22B, TBC1D24, TBC1D5, TBC1D8, TBC1D8B, TBC1D9B, TBCA, TBCB, TBCD, TBCE, TBCK, TBL1XR1, TBL2, TBX20, TBX5, TCAF1, TCAIM, TCAP, TCEA1, TCEA3,
TCEAL1, TCEAL4, TCERG1, TCF25, TCF4, TCOF1, TCP11L1, TDP2, TDRD3, TDRD9, TDRKH, TEAD1, TEAD4, TECPR2, TECR, TECRL, TECTA, TEFM, TEK, TELO2, TENM2, TENM3, TEP1, TERF2, TERF2IP,
TES, TESC, TEX10, TEX2, TEX264, TF, TFAM, TFB1M, TFCP2L1, TFEB, TFG, TFIP11, TFRC, TGFBI, TGFBR2, TGFBRAP1, TGS1, THAP11, THBD, THBS1, THBS3, THBS4, THEMIS2, THNSL2, THOC1,
THOC2, THOC3, THOC6, THOC7, THOP1, THRA, THRAP3, THRB, THSD7A, THUMPD1, THUMPD2, THUMPD3, THY1, THYN1, TIAL1, TIE1, TIGAR, TIMCC, TIMM10B, TIMM17B, TIMM21, TIMM22, TIMM29, TIMM50, TIMM8A,
TIMM8B, TIMP2, TIMP3, TINAGL1, TIPRL, TJAP1, TJP1, TJP2, TKFC, TLK1, TLK2, TLN2, TLNRD1, TLR2, TLR3, TM2D2, TM9SF3, TM9SF4, TMA16, TMA7, TMBIM6, TMCO1, TMCO6, TMED1, TMED10,
TMED2, TMED3, TMED4, TMED5, TMED7, TMED9, TMEM100, TMEM106B, TMEM109, TMEM115, TMEM120A, TMEM120B, TMEM126A, TMEM126B, TMEM141, TMEM143, TMEM177, TMEM186, TMEM201, TMEM205, TMEM214, TMEM223, TMEM230, TMEM242, TMEM245,
TMEM258, TMEM259, TMEM263, TMEM35A, TMEM38A, TMEM38B, TMEM40, TMEM41B, TMEM43, TMEM65, TMEM70, TMEM9B, TMF1, TMLHE, TMOD2, TMOD3, TMSB10, TMSB15C, TMTC3, TMUB1, TMUB2, TMX1, TMX2, TMX3, TMX4,
TNFAIP8, TNFSF11, TNIK, TNIP1, TNIP2, TNNI1, TNNT1, TNPO1, TNPO2, TNPO3, TNRC6B, TNS2, TNS3, TNXB, TOE1, TOM1L1, TOMM20, TOMM22, TOMM40, TOMM40L, TOMM6, TOMM7, TOMM70, TOP1, TOP2B,
TOP3B, TOR1A, TOR1AIP1, TOR1AIP2, TOX4, TP53BP1, TP53BP2, TP53I11, TP53RK, TPD52, TPK1, TPMT, TPP1, TPP2, TPPP, TPPP3, TPR, TPRG1L, TPRKB, TPST1, TRA2A, TRA2B, TRABD, TRADD, TRAF2,
TRAF6, TRAFD1, TRAK1, TRAK2, TRAP1, TRAPPC11, TRAPPC12, TRAPPC13, TRAPPC2B, TRAPPC2L, TRAPPC4, TRAPPC5, TRAPPC6B, TRAPPC8, TRDN, TREX1, TRIAP1, TRIM2, TRIM21, TRIM23, TRIM25, TRIM26, TRIM3, TRIM32, TRIM33,
TRIM4, TRIM47, TRIM52, TRIM55, TRIM59, TRIM63, TRIM65, TRIM68, TRIM72, TRIO, TRIOBP, TRIP10, TRIP11, TRIP12, TRIP4, TRIP6, TRIR, TRMT1, TRMT10A, TRMT10C, TRMT112, TRMT1L, TRMT2A, TRMT5, TRMT6,
TRMT61B, TRMU, TRNT1, TRPT1, TRPV2, TRRAP, TSC1, TSC2, TSC22D2, TSC22D3, TSC22D4, TSFM, TSG101, TSLIG1, TSLIG3A, TSLIG3B, TSLIG3C, TSN, TSNAX, TSPAN14, TSPAN31, TSPAN9, TSTD1, TSTD3, TTC1,
TTC21A, TTC21B, TTC28, TTC33, TTC38, TTC4, TTC5, TTC7B, TTC9C, TTI2, TTL, TTLL12, TTPAL, TTR, TTYH3, TUBA1A, TUBA8, TUBB1, TUBB2B, TUBB4A, TUBG2, TUBGCP2, TUBGCP3, TUBGCP4, TUBGCP6,
TUSC3, TUT1, TVP23C, TWF1, TWF2, TWSG1, TXLNB, TXLNG, TXN2, TXNDC12, TXNDC15, TXNDC17, TXNDC9, TXNIP, TXNL1, TXNL4A, TXNRD1, TXNRD2, TXNRD3, TYW1, TYW3, TYW5, U2AF1L4, U2SURP, UACA,
UAP1, UBA3, UBA5, UBA6, UBA7, UBAP1, UBAP2, UBAP2L, UBC, UBE2A, UBE2B, UBE2D4, UBE2F, UBE2G2, UBE2H, UBE2I, UBE2J1, UBE2J2, UBE2K, UBE2L3, UBE2L6, UBE2O, UBE2Q1, UBE2V1, UBE2V2,
UBE2Z, UBE3A, UBE3B, UBE3C, UBE4A, UBE4B, UBFD1, UBL5, UBL7, UBLCP1, UBP1, UBQLN1, UBQLN4, UBR1, UBR2, UBR3, UBR4, UBR5, UBTD2, UBTF, UBXN1, UBXN2B, UBXN4, UBXN6, UBXN7,
UCHL1, UCHL3, UCHL5, UCK1, UEVLD, UFC1, UFD1, UFL1, UFM1, UFSP2, UGDH, UGGT1, UGP2, UIMC1, ULK3, UMPS, UNC45A, UNC45B, UNG, UNK, UPF2, UPF3B, UPRT, UQCC1, UQCC2,
UQCC3, UQCR10, URGCP, URI1, URM1, UROD, UROS, USE1, USF2, USHBP1, USO1, USP10, USP11, USP13, USP14, USP15, USP16, USP19, USP2, USP20, USP24, USP25, USP28, USP3, USP30,
USP39, USP4, USP40, USP46, USP47, USP48, USP5, USP7, USP8, USP9X, UTP20, UTRN, UVRAG, UXS1, VAC14, VAMP2, VAMP3, VAMP4, VAMP5, VAMP7, VAMP8, VAPA, VARS1, VARS2, VASN,
VAT1, VAT1L, VAV1, VAV2, VBP1, VCAM1, VCAN, VCF1, VCPIP1, VEGFA, VEGFB, VEZF1, VIPAS39, VIRMA, VLDLR, VMA12, VMA21, VMA22, VMP1, VPS11, VPS13A, VPS13C, VPS13D, VPS16, VPS18,
VPS26A, VPS26B, VPS26C, VPS28, VPS29, VPS33A, VPS35, VPS36, VPS37A, VPS37B, VPS37C, VPS39, VPS41, VPS45, VPS4A, VPS4B, VPS50, VPS51, VPS52, VPS53, VPS72, VPS8, VPS9D1, VRK1, VRK2,
VSIG4, VSNL1, VSTM4, VTA1, VTI1A, VTI1B, VTN, VWA1, VWA5A, VWA8, VWF, WAC, WAPL, WARS1, WARS2, WASF2, WASF3, WASHC1, WASHC3, WASHC4, WASHC5, WASL, WBP11, WBP2, WDFY1,
WDR11, WDR12, WDR13, WDR18, WDR20, WDR26, WDR33, WDR35, WDR37, WDR4, WDR41, WDR45, WDR47, WDR48, WDR5, WDR55, WDR59, WDR64, WDR7, WDR70, WDR73, WDR74, WDR77, WDR81, WDR82,
WDR91, WDTC1, WFDC1, WFIKKN2, WIPF1, WIPF3, WIPI1, WIPI2, WIZ, WNK1, WNK2, WRNIP1, WTAP, WWP2, WWTR1, XAB2, XDH, XIAP, XPA, XPNPEP1, XPNPEP2, XPO1, XPO4, XPO5, XPO7,
XRCC1, XRCC5, XRCC6, XRN1, XRN2, YAP1, YARS1, YARS2, YBX1, YBX2, YBX3, YEATS4, YIF1A, YIF1B, YIPF3, YIPF5, YIPF6, YKT6, YLPM1, YOD1, YPEL5, YTHDC2, YTHDF2, YWHAQ, ZBP1,
ZBTB11, ZBTB17, ZBTB20, ZBTB22, ZBTB40, ZBTB47, ZC2HC1A, ZC3H11A, ZC3H13, ZC3H14, ZC3H15, ZC3H4, ZC3H6, ZC3H7A, ZC3H8, ZC3HAV1, ZC3HC1, ZCCHC24, ZCCHC8, ZDHHC5, ZEB1, ZEB2, ZER1, ZFAND1, ZFAND2B,
ZFAND5, ZFAND6, ZFP14, ZFP36L2, ZFP62, ZFPL1, ZFR, ZFTRAF1, ZFX, ZFYVE1, ZFYVE16, ZFYVE19, ZFYVE21, ZFYVE26, ZFYVE9, ZGPAT, ZHX2, ZMAT2, ZMIZ1, ZMPSTE24, ZMYM4, ZMYND8, ZNF143, ZNF146, ZNF148,
ZNF207, ZNF22, ZNF232, ZNF24, ZNF318, ZNF326, ZNF384, ZNF428, ZNF511, ZNF512, ZNF521, ZNF594, ZNF598, ZNF629, ZNF638, ZNF691, ZNF703, ZNF706, ZNF768, ZNF787, ZNF830, ZNFX1, ZNG1, ZNRD2, ZPR1,
ZRANB2, ZW10, ZYX

Genes annotated directly: confidence 5, Cardiac proteome (16):
ATP5F1B, ACTC1, TPM1, CKM, TF-2, ACO2, MYL3, ENO3, MYBPC3, MYL2, ALB, HADHA, IDH2, PKM, MYH7, ATP5F1A

Genes annotated directly: confidence 2, Cardiac proteome (332):
A0A286ZUD7_PIG, A0A287ATV8_PIG, A0A287BQU9_PIG, A0A5G2QBT0_PIG, A0A5G2QK97_PIG, A1BG, A2M, AASS, ABHD11, ACADS, ACO1, ACOT13, ACOT6, ACOT9, ACSF2, ACSF3, ACSS1, ACSS3, ACTN2, ACTN4, ACY1, ADH5, ADHFE1, AHSG, AK2,
AK3, AKR1B1, ALDH3A2, ALDH5A1, ALDH6A1, ALDH7A1, ANK3, ANXA1, ANXA11, APOOL, ATM, ATP1B1, ATP5F1D, ATP5F1E, ATP5IF1, ATP5ME, ATP5MF, ATP8, BCAM, BCAT2, BDH1, BLVRB, C11orf1, C3, C4A,
CACYBP, CALD1, CALM3, CALR, CALU, CANX, CAPZA2, CAPZB, CASQ2, CAT, CAV1, CAVIN2, CCT2, CCT3, CCT4, CCT5, CCT6A, CCT8, CDH2, CES1, CFB, CFL2, CHCHD10, CHCHD3, CLTC,
COL14A1, COL6A2, COL6A3, COMT, COQ6, COQ8A, COX2, COX4I1, COX5A, COX5B, COX6A2, COX6B1, COX7A1, COXFA4, CP, CPT1B, CPT2, CRAT, CTNNA1, CTNNB1, CYB5R1, CYB5R3, DAG1, DBI, DBT,
DCN, DCTN1, DDX17, DDX39B, DMD, DPYSL3, ECH1, ECI2, EEF1D, EEF1G, EHD1, EHD2, EHD4, EIF4H, EIF5A, ENDOG, ENO1, EPB41L2, EPB41L3, EPHX1, EPRS1, ESD, EZR, F1SMF9_PIG, F1STC2_PIG,
FABP5, FAM162A, FGA, FGB, FGG, FHL1, FKBP1A, FKBP3, FSCN1, GC, GDI2, GLO1, GLUD1, GNB2, GPD1L, GPD2, GPT, GSTK1, GSTZ1, GYG1, GYS1, H1-3, H2AX, H3-3A, HIBADH,
HINT1, HMCN2, HMGB1, HMGCL, HNRNPA1, HNRNPA2B1, HNRNPK, HNRNPM, HRC, HRG, HSP90AA1, HSPA4, HSPG2, IARS2, IDH1, ILF3, ILK, ISOC2, ITGB1, ITIH4, IVD, KGD4, KIF5B, KLF13, KPNB1,
KTN1, LAMB1, LAMC1, LAP3, LDHA, LDHB, LETM1, LGALS1, LMNB1, LOC100522130, LOC100524873, LOC100621389, LOC102165761, LOC106504547, LONP1, LRPPRC, LUM, MACROD1, MAOB, MAP4, MAVS, ME3, MICOS13, MIF, MLIP,
MRM1, MVP, MYH1, MYL1, MYL4, MYL5, MYO1C, NAA50, NACA, NCEH1, NCL, NDRG2, NDUFA10, NDUFA12, NDUFA2, NDUFA8, NDUFA9, NDUFB10, NDUFB11, NDUFB3, NDUFS2, NDUFS3, NDUFS6, NDUFV1, NDUFV2,
NEXN, NHLRC2, NIPSNAP3A, NIT2, NME2, NONO, NPEPPS, NPM1, NT5C1A, OBSCN, OPA1, PABPC4, PACSIN3, PAPSS2, PCBP1, PCCB, PCMT1, PDCD6IP, PDHX, PDIA4, PDIA6, PFKL, PFN1, PGM5, PHB1,
PLG, PLIN4, PPIF, PPP2R1A, PRDX1, PRDX6, PRELP, PRKACA, PRKAR1A, PRKAR2A, PSMA1, PSMC3, PSME1, PYGL, PZP, QDPR, RAB11FIP3, RAB1A, RAN, RDX, REEP5, RMDN1, RPL10A, RPL15, RPL18,
RPL4, RPL5, RPL6, RPL7, RPL8, RPLP2, RPS13, RPS16, RPS19, RPS27A, RPS3A, RPS4X, RPS7, RPS9, RTCB, RTN4, RYR2, SELENBP1, SEPTIN7, SERBP1, SERPINA1, SERPINB2, SERPINC1, SGCG, SLC25A11,
SLC25A12, SMPX, SMYD1, SNRPD3, SPR, SPTB, ST13, STIP1, SUCLG1, TAGLN, TAGLN2, TCP1, TGM2, THNSL1, TIMM44, TKT, TMSB4X, TNS1, TPM4, TRAPPC9, TST, TUBB, TXN, UBA1, UBE2N,
UQCRQ, VAPB, VCP, VDAC3, YWHAB, YWHAG, YWHAH

Genes annotated directly: confidence 4, Cardiac proteome (37):
ACAA2 AHNAK ATP5PO CKMT2 DLAT DLD FH FLNC GAPDH GOT1 GOT2 GPI HADH HADHB HBB HSPA8 HSPA9 HSPD1 LDB3 LOC100737768 MDH2 MYOM1 MYOM2 OGDH PDHA1
PDHB PGK1 PYGB SDHA SLC25A4 SPTAN1 SRL TNNI3 TNNT2 TPI1 UQCRC1 VCL

Genes annotated directly: confidence 3, Cardiac proteome (96):
ACADL ACADM ACADSB ACADVL ACAT1 ACSL1 ACTA1 ACTG1 AGL AIFM1 AK1 ALDH4A1 ALDOC ANXA2 ANXA5 ANXA6 APOA1 ATP1A1 ATP2A1 ATP5MG ATP5PB CAMK2D CAST COQ9 CRYAB
CSRP3 CYC1 CYCS DECR1 DES DHRS4 DLST DPYSL2 DSP ECHS1 EEF1A1 EEF2 ETFA ETFB ETFDH GATD3 HK1 HP HPX HSD17B10 HSDL2 HSP90AB1 HSP90B1 HSPA5 HSPB6
HSPE1 IDH3A IDH3B IDH3G IMMT LDHB-2 LMNA LOC106504545 MDH1 MSN MYH11 NDUFS1 NEBL NNT ORM1 OXCT1 PARK7 PDIA3 PDLIM1 PDLIM5 PEBP1 PFKM PGAM1 PGAM2 PGM1
PHB2 PPIA PRDX2 PRDX3 PYGM SDHB SLC25A3 SOD2 SUCLA2 SUCLG2 TLN1 TNNC1 TPM2 TUBA4A TUFM UQCRC2 UQCRFS1 VDAC1 VDAC2 VIM YWHAZ
